microRNA set: Myocarditis
Species: Homo sapiens
Database: miEAA, MNDR precursor

microRNAs (549):
hsa-mir-516a-2, hsa-mir-432, hsa-mir-495, hsa-mir-1233-2, hsa-mir-933, hsa-mir-1224, hsa-mir-518f, hsa-mir-527, hsa-mir-655, hsa-mir-199a-1, hsa-mir-367, hsa-mir-27a, hsa-mir-1202, hsa-mir-10b, hsa-mir-409, hsa-mir-103b-1, hsa-mir-302f, hsa-mir-671, hsa-mir-1303, hsa-mir-29a, hsa-mir-19a, hsa-mir-9-2, hsa-mir-17, hsa-mir-766, hsa-mir-550a-2,
hsa-mir-136, hsa-mir-525, hsa-mir-19b-2, hsa-mir-7-3, hsa-mir-223, hsa-mir-1247, hsa-mir-550a-3, hsa-mir-379, hsa-mir-941-3, hsa-mir-1183, hsa-mir-133a-2, hsa-mir-376a-2, hsa-mir-518e, hsa-mir-514a-2, hsa-mir-1246, hsa-mir-143, hsa-mir-188, hsa-mir-187, hsa-mir-21, hsa-mir-19b-1, hsa-mir-205, hsa-mir-517c, hsa-mir-548c, hsa-mir-514a-1, hsa-mir-1184-1,
hsa-mir-190b, hsa-mir-410, hsa-mir-1228, hsa-mir-103a-1, hsa-mir-1287, hsa-mir-635, hsa-mir-423, hsa-mir-23a, hsa-mir-660, hsa-mir-632, hsa-mir-3130-2, hsa-mir-619, hsa-mir-3130-1, hsa-mir-1302-3, hsa-mir-499a, hsa-mir-1302-2, hsa-mir-4306, hsa-mir-539, hsa-mir-141, hsa-mir-376b, hsa-mir-323b, hsa-mir-214, hsa-mir-615, hsa-mir-126, hsa-mir-648,
hsa-mir-422a, hsa-mir-584, hsa-mir-302d, hsa-mir-376a-1, hsa-mir-548a-1, hsa-mir-509-2, hsa-mir-383, hsa-mir-668, hsa-mir-516b-2, hsa-mir-18b, hsa-mir-378g, hsa-mir-638, hsa-mir-504, hsa-mir-298, hsa-mir-450b, hsa-mir-320d-2, hsa-mir-374a, hsa-mir-122, hsa-mir-93, hsa-mir-711, hsa-mir-30c-1, hsa-mir-222, hsa-mir-31, hsa-mir-7-2, hsa-mir-944,
hsa-mir-101-1, hsa-mir-1297, hsa-mir-922, hsa-mir-155, hsa-mir-521-2, hsa-mir-571, hsa-mir-218-1, hsa-mir-204, hsa-mir-663a, hsa-mir-125a, hsa-mir-941-4, hsa-mir-200c, hsa-mir-545, hsa-mir-186, hsa-mir-3151, hsa-mir-212, hsa-mir-378d-2, hsa-mir-210, hsa-mir-3179-3, hsa-mir-1256, hsa-mir-548b, hsa-mir-1266, hsa-mir-589, hsa-mir-194-2, hsa-mir-151a,
hsa-mir-217, hsa-mir-95, hsa-mir-1915, hsa-mir-509-1, hsa-mir-941-1, hsa-mir-452, hsa-mir-181a-2, hsa-mir-633, hsa-mir-642b, hsa-mir-194-1, hsa-mir-520h, hsa-mir-142, hsa-mir-216b, hsa-let-7i, hsa-mir-575, hsa-mir-1286, hsa-mir-196b, hsa-mir-345, hsa-mir-30e, hsa-mir-519a-2, hsa-mir-1302-7, hsa-mir-424, hsa-mir-758, hsa-mir-647, hsa-mir-1227,
hsa-mir-329-2, hsa-mir-320b-1, hsa-mir-130a, hsa-mir-486-1, hsa-mir-183, hsa-mir-874, hsa-mir-3163, hsa-mir-522, hsa-mir-663b, hsa-mir-339, hsa-mir-154, hsa-mir-27b, hsa-mir-2110, hsa-mir-2861, hsa-mir-516a-1, hsa-mir-129-1, hsa-mir-325, hsa-mir-513a-2, hsa-mir-590, hsa-mir-520f, hsa-mir-429, hsa-let-7a-3, hsa-mir-1249, hsa-mir-297, hsa-mir-320b-2,
hsa-mir-140, hsa-mir-2355, hsa-mir-661, hsa-mir-144, hsa-mir-657, hsa-mir-505, hsa-mir-198, hsa-mir-342, hsa-mir-29b-2, hsa-mir-24-2, hsa-mir-147b, hsa-mir-4257, hsa-mir-133a-1, hsa-mir-449a, hsa-mir-518a-1, hsa-mir-29c, hsa-mir-202, hsa-mir-378h, hsa-mir-591, hsa-mir-103a-2, hsa-mir-92b, hsa-mir-577, hsa-mir-519b, hsa-mir-449b, hsa-mir-622,
hsa-mir-1229, hsa-mir-1299, hsa-mir-1827, hsa-mir-608, hsa-mir-382, hsa-mir-218-2, hsa-mir-128-2, hsa-mir-548a-3, hsa-mir-508, hsa-mir-515-1, hsa-mir-3179-2, hsa-mir-181c, hsa-mir-378b, hsa-mir-7-1, hsa-mir-28, hsa-mir-498, hsa-mir-191, hsa-mir-153-2, hsa-mir-600, hsa-mir-493, hsa-mir-374b, hsa-mir-552, hsa-mir-519e, hsa-mir-92a-1, hsa-mir-449c,
hsa-mir-1273c, hsa-mir-199b, hsa-mir-935, hsa-mir-1302-6, hsa-mir-124-2, hsa-mir-361, hsa-mir-103b-2, hsa-mir-450a-1, hsa-mir-215, hsa-mir-149, hsa-mir-599, hsa-mir-129-2, hsa-mir-448, hsa-mir-148a, hsa-mir-487a, hsa-mir-487b, hsa-mir-526b, hsa-mir-718, hsa-mir-337, hsa-mir-650, hsa-mir-652, hsa-mir-548a-2, hsa-mir-338, hsa-mir-18a, hsa-mir-519a-1,
hsa-mir-516b-1, hsa-mir-20b, hsa-mir-1285-2, hsa-mir-450a-2, hsa-mir-221, hsa-mir-329-1, hsa-mir-518a-2, hsa-mir-3148, hsa-mir-489, hsa-mir-502, hsa-mir-9-3, hsa-mir-518c, hsa-mir-454, hsa-mir-610, hsa-mir-500b, hsa-mir-425, hsa-mir-30a, hsa-mir-517a, hsa-mir-1258, hsa-mir-596, hsa-mir-135b, hsa-mir-433, hsa-mir-208a, hsa-mir-135a-1, hsa-mir-1302-1,
hsa-mir-302a, hsa-mir-199a-2, hsa-mir-193a, hsa-mir-299, hsa-mir-518b, hsa-mir-216a, hsa-mir-369, hsa-mir-1181, hsa-mir-3179-1, hsa-mir-34a, hsa-mir-125b-1, hsa-mir-483, hsa-mir-381, hsa-mir-328, hsa-mir-601, hsa-mir-603, hsa-mir-200a, hsa-mir-138-1, hsa-mir-185, hsa-mir-1323, hsa-let-7a-2, hsa-mir-455, hsa-mir-520d, hsa-mir-96, hsa-let-7c,
hsa-let-7e, hsa-mir-302b, hsa-mir-362, hsa-mir-195, hsa-mir-376c, hsa-mir-320c-2, hsa-mir-10a, hsa-mir-320e, hsa-mir-628, hsa-mir-1245a, hsa-mir-1271, hsa-mir-520a, hsa-mir-193b, hsa-mir-1322, hsa-mir-3196, hsa-mir-181a-1, hsa-mir-1275, hsa-mir-196a-2, hsa-mir-378f, hsa-mir-1207, hsa-mir-506, hsa-mir-614, hsa-mir-550a-1, hsa-mir-190a, hsa-mir-520g,
hsa-mir-512-1, hsa-mir-1296, hsa-mir-605, hsa-mir-938, hsa-mir-26a-2, hsa-mir-370, hsa-mir-1179, hsa-mir-320c-1, hsa-mir-557, hsa-mir-485, hsa-mir-526a-1, hsa-mir-30d, hsa-mir-1469, hsa-mir-544b, hsa-mir-99b, hsa-mir-561, hsa-mir-378i, hsa-mir-744, hsa-mir-598, hsa-mir-146b, hsa-mir-567, hsa-mir-1234, hsa-mir-636, hsa-mir-550b-1, hsa-mir-548d-1,
hsa-mir-760, hsa-mir-377, hsa-mir-3940, hsa-mir-181d, hsa-mir-659, hsa-mir-9-1, hsa-mir-488, hsa-mir-196a-1, hsa-mir-346, hsa-mir-491, hsa-mir-512-2, hsa-mir-107, hsa-mir-1285-1, hsa-mir-203a, hsa-mir-147a, hsa-mir-330, hsa-mir-654, hsa-mir-30b, hsa-mir-1-1, hsa-mir-1302-8, hsa-mir-181b-2, hsa-mir-378e, hsa-mir-515-2, hsa-mir-372, hsa-mir-624,
hsa-mir-371a, hsa-mir-582, hsa-mir-616, hsa-mir-320d-1, hsa-mir-769, hsa-mir-637, hsa-mir-375, hsa-mir-583, hsa-mir-513b, hsa-mir-621, hsa-mir-26b, hsa-mir-544a, hsa-mir-451b, hsa-mir-503, hsa-mir-708, hsa-mir-130b, hsa-mir-340, hsa-mir-331, hsa-mir-767, hsa-mir-499b, hsa-mir-106b, hsa-mir-98, hsa-mir-574, hsa-mir-373, hsa-mir-564,
hsa-mir-885, hsa-mir-421, hsa-mir-500a, hsa-mir-572, hsa-mir-612, hsa-let-7g, hsa-mir-132, hsa-mir-520b, hsa-mir-301b, hsa-mir-152, hsa-mir-34b, hsa-mir-124-1, hsa-mir-942, hsa-mir-519c, hsa-mir-101-2, hsa-mir-3186, hsa-mir-646, hsa-mir-1471, hsa-mir-630, hsa-mir-323a, hsa-mir-22, hsa-mir-302e, hsa-mir-1-2, hsa-mir-1290, hsa-mir-134,
hsa-mir-569, hsa-mir-320a, hsa-mir-658, hsa-mir-509-3, hsa-mir-15b, hsa-mir-26a-1, hsa-mir-200b, hsa-mir-125b-2, hsa-mir-153-1, hsa-mir-1245b, hsa-mir-100, hsa-mir-384, hsa-mir-521-1, hsa-mir-224, hsa-mir-92a-2, hsa-mir-873, hsa-mir-135a-2, hsa-mir-151b, hsa-mir-507, hsa-mir-365b, hsa-mir-335, hsa-mir-34c, hsa-mir-139, hsa-mir-664a, hsa-mir-592,
hsa-mir-1293, hsa-mir-24-1, hsa-mir-548d-2, hsa-mir-1972-1, hsa-mir-145, hsa-mir-1233-1, hsa-mir-513a-1, hsa-mir-675, hsa-mir-148b, hsa-mir-519d, hsa-mir-629, hsa-let-7d, hsa-mir-497, hsa-mir-550b-2, hsa-mir-182, hsa-mir-181b-1, hsa-mir-511, hsa-mir-570, hsa-mir-641, hsa-mir-1301, hsa-mir-510, hsa-mir-520c, hsa-mir-128-1, hsa-mir-23b, hsa-mir-514a-3,
hsa-mir-1305, hsa-mir-326, hsa-mir-146a, hsa-mir-324, hsa-mir-30c-2, hsa-mir-523, hsa-let-7b, hsa-mir-451a, hsa-mir-106a, hsa-mir-640, hsa-mir-138-2, hsa-let-7f-1, hsa-mir-1909, hsa-mir-625, hsa-mir-105-1, hsa-mir-602, hsa-mir-378c, hsa-mir-124-3, hsa-mir-296, hsa-mir-494, hsa-mir-197, hsa-mir-32, hsa-mir-1236, hsa-mir-1231, hsa-mir-33b,
hsa-mir-765, hsa-mir-208b, hsa-mir-127, hsa-mir-1180, hsa-mir-662, hsa-mir-431, hsa-mir-378d-1, hsa-mir-16-1, hsa-mir-192, hsa-mir-513c, hsa-mir-301a, hsa-mir-300, hsa-mir-551a, hsa-mir-20a, hsa-mir-25, hsa-mir-593, hsa-mir-365a, hsa-mir-1302-5, hsa-mir-1302-4, hsa-mir-15a, hsa-mir-617, hsa-mir-595, hsa-mir-484, hsa-mir-363, hsa-mir-16-2,
hsa-mir-378a, hsa-mir-542, hsa-mir-492, hsa-mir-29b-1, hsa-mir-411, hsa-let-7f-2, hsa-mir-642a, hsa-mir-627, hsa-mir-33a, hsa-mir-490, hsa-mir-99a, hsa-mir-150, hsa-mir-133b, hsa-mir-532, hsa-mir-524, hsa-mir-520e, hsa-mir-1260a, hsa-mir-501, hsa-mir-302c, hsa-mir-526a-2, hsa-mir-211, hsa-mir-611, hsa-mir-105-2, hsa-let-7a-1
